Organism: Schizosaccharomyces pombe
Source: PomBase single-locus phenotype annotations

Genes whose perturbation gives this phenotype (1):
- mug27 (protein kinase Mug27/Slk1): mug27delta (deletion, microscopy) PMID:28011631

Further genes annotated to more specific terms (8):
- bag102 (BAG family molecular chaperone regulator Bag102)
- cdc8 (tropomyosin)
- gga21 (adaptin family protein)
- hsf1 (DNA-binding transcription factor Hsf1)
- hsp16 (heat shock protein Hsp16)
- hul5 (ubiquitin-protein ligase E3)
- san1 (RING finger protein)
- ssa1 (heat shock protein Ssa1)

Phenotype: normal cellular component organization
A cellular process phenotype in which any process of cellular component organization at the cellular level is normal (i.e. indistinguishable from wild type).
Identifier: FYPO:0006003
Synonyms: normal cellular component organisation; normal cellular component organization at cellular level
Parent terms: is a cellular component organization phenotype; is a normal cellular process
Child terms with annotated genes: normal actin filament depolymerization (1); normal endosome organization (1); normal protein aggregate center formation (6)
